TMEM238L (Homo sapiens): relations recorded in curated interaction databases

TMEM238L interacts with ACSL5 (IntAct) [PMID 33112233]; BRI3BP (IntAct) [PMID 33112233]; CERS2 (IntAct) [PMID 33112233]; ERMP1 (IntAct) [PMID 33112233]; KDSR (IntAct) [PMID 33112233]; REEP5 (IntAct) [PMID 33112233]; TMEM109 (IntAct) [PMID 33112233].